# PMC2860348__F1

Organism: Homo sapiens
Source: Harmonizome dataset PFOCR Pathway Figure Associations 2024
Set type: pathway
Association: protein-pathway associations extracted from figures in published literature
Measurement: association by literature curation

p38 MAPK mediates the transcriptional response to stress (Pathway Figure Optical Character Recognition, )

Genes (31):
IRF1 FOSL1 FOXC1 ID1 EGR2 JUND DDIT3 LHX5 RUNX2 FOXG1 TGIF1 FOXD1 NFATC1 MYC ATF2 MAFF JUN NFKBIZ FOSB ID4 SOX2 SOX9 FOS GATA6 HOXC12
FOXA2 SMAD7 ID2 PAX1 EGR1 ATF3

Study: PMC2860348
Link: https://pfocr.wikipathways.org/figures/PMC2860348__F1.html
